Organism: Rattus norvegicus
Source: Gene Ontology annotations
Aspect: biological process
Evidence codes: ISO sequence orthology

Genes annotated directly (1):
- Naa50 (N(alpha)-acetyltransferase 50, NatE catalytic subunit): involved in, ISO

GO term: establishment of mitotic sister chromatid cohesion
The process in which the sister chromatids of a replicated chromosome become joined along the entire length of the chromosome during S phase during a mitotic cell cycle.
Identifier: GO:0034087
Parent terms: is a establishment of sister chromatid cohesion; is a mitotic cell cycle process; part of mitotic sister chromatid cohesion
